PD232330
Homo sapiens, Probes & Drugs

Targets (4):
- ALDH1A1 (aldehyde dehydrogenase 1 family member A1): biochemical pActivity 4.9
- HPGD (15-hydroxyprostaglandin dehydrogenase): biochemical pActivity 4.55
- KDM4E (lysine demethylase 4E): biochemical pActivity 4.4
- LMNA (lamin A/C): biochemical pActivity 4.9
